negative regulation of DNA damage checkpoint
Homo sapiens, Gene Ontology annotations

Any process that stops, prevents, or reduces the frequency, rate or extent of a DNA damage checkpoint.

Identifier: GO:2000002
Parent terms: is a negative regulation of cell cycle checkpoint; is a regulation of DNA damage checkpoint
Regulates: negatively regulates DNA damage checkpoint signaling
Child terms with annotated genes: negative regulation of mitotic DNA damage checkpoint (1)
Aspect: biological process
Evidence codes: IMP mutant phenotype

Genes annotated directly (1):
- BRD4 (bromodomain containing 4): involved in, IMP PMID:23728299

Further genes annotated to more specific terms (1):
- PPP1R10 (protein phosphatase 1 regulatory subunit 10)
